# phosphatase activity (GO:0016791)

Organism: Caenorhabditis elegans
Source: WormEnrichr library GO Molecular Function AutoRIF Predicted zscore
Set type: genes predicted for the term from their co-expression with genes already linked to it

Genes (200):
acy-1, aex-3, afd-1, agr-1, ags-3, ajm-1, alg-1, alr-1, apa-2, apb-1, apl-1, arrd-4, B0198.3, bam-2, ben-1, bug-1, C05E11.3, C17H11.6, C29H12.6, C35E7.4, C52B9.8, cam-1, cbp-1, ccep-290, cdh-9,
ceh-20, cfi-1, cfz-2, chd-7, che-3, chts-1, cls-3, cnt-2, coh-1, cpna-5, crb-1, csk-1, csnk-1, ctbp-1, daf-1, daf-19, daf-3, daf-5, ddr-1, ddr-2, dgk-1, dgn-1, din-1, dip-2, dlg-1,
dmd-6, dpy-21, dsh-1, dyn-1, ebax-1, efn-4, egl-2, egl-27, egl-30, egl-46, elks-1, ephx-1, eya-1, F07C6.4, F10E7.9, F26F12.3, F28E10.1, F33G12.6, F47G4.4, F52G3.1, F54C8.6, F54E4.3, F57A8.1, flcn-1, fmi-1,
fmil-1, frm-3, ftt-2, gei-4, gei-8, goa-1, gogo-1, gpb-1, grdn-1, grk-1, hbl-1, hda-4, hlb-1, hlh-30, hmr-1, hst-3.2, inx-1, jac-1, jip-1, jmjd-3.1, jnk-1, K09F5.6, K10C3.4, lad-2, ldb-1,
let-526, lin-14, lin-59, lin-66, lrch-1, lron-11, M02E1.1, mab-20, madd-2, magi-1, mapk-15, max-1, mbk-2, mec-8, mel-11, mig-10, mig-38, miz-1, nab-1, ncam-1, ncx-3, nhl-3, nhr-1, nlr-1, nrx-1,
nsy-1, pac-1, pis-1, pkn-1, plx-1, plx-2, pptr-1, pqn-41, ptp-1, ptp-3, ptr-5, ptrg-1, R04E5.8, rga-9, rgs-1, rgs-6, sad-1, sam-10, sax-3, sax-7, scd-1, sdn-1, set-16, set-19, slo-1,
sma-9, smp-1, spc-1, src-1, sup-26, sup-37, syd-1, syd-2, syg-1, syg-2, T09B4.5, T28D6.4, ten-1, toca-1, toe-4, tol-1, ttbk-7, ttyh-1, twk-2, unc-1, unc-10, unc-103, unc-16, unc-33, unc-34,
unc-41, unc-51, unc-53, unc-6, unc-70, unc-73, unc-79, vab-1, vab-15, vab-3, W03G11.4, W06H8.6, wnk-1, Y39G10AR.11, Y43F8C.3, Y54G2A.26, Y64G10A.7, Y67D8C.9, Y73F8A.5, Y97E10AR.1, zag-1, zfh-2, zfp-1, ZK287.1, zoo-1
